Organism: Mus musculus
Source: DoRothEA, low-confidence levels D and E
Confidence scale: A (highest, curated) to E (lowest, predicted from motifs or co-expression)

Confidence E, negative mode of regulation (238):
Abcc8, Acp5, Actl6b, Adam28, Adamts18, Adgrv1, Alox5, Amer3, Ampd3, Amz1, Aplp1, Apobr, Arfgef3, Ascl1, Asphd1, Atcay, Atp1a3, Atp2b2, Atp2b3, Aurkb, B3gat1, Bcas1, Bex1, Bex2, Bsn,
C5ar2, Ca10, Cacna1a, Cacna1b, Cacna2d2, Calb1, Camk2b, Camk4, Camkv, Cd72, Cd84, Cdk5r2, Celf3, Celf4, Celsr3, Cgref1, Chd5, Chga, Chgb, Chrm1, Chrna1, Chrnb2, Clec7a, Cntn2, Cntnap2,
Cplx2, Ddc, Dhrs2, Diras2, Dock3, Dpysl5, Dscam, Dync1i1, Elavl3, Elavl4, Ermn, Evi2a, Faim2, Fam163b, Fam167a, Fam209, Fancd2, Fbxl16, Fstl5, Fut8, Fut9, Gabra1, Gabrg2, Gad2, Gda,
Gfap, Gng4, Golga7b, Gpm6a, Gpr158, Gprin3, Gria2, Grin1, Grm4, Havcr2, Hcn1, Hcn2, Hecw1, Hepacam2, Ifi204, Ifi205, Ifi211, Igsf21, Ikzf1, Il10ra, Ina, Insm1, Itgax, Itgb2, Jakmip1,
Jph3, Jph4, Kcnab2, Kcnc1, Kcnh6, Kcnip1, Kcnj10, Kcnj6, Kcnj9, Kcnk10, Kcnk12, Kcnk9, Kcnq2, Kif18b, Kif1a, Kif5a, Kif5c, Kirrel2, Klk6, Lhfpl4, Lsamp, Ly6h, Mab21l3, Mag, Mapk8ip2,
Marchf4, Mlc1, Mndal, Mobp, Mog, Mrap2, Ms4a6b, Ms4a6c, Ms4a6d, Ms4a7, Ms4a8a, Myo1f, Myo5a, Naa60, Ncan, Ncaph, Nckap1l, Nectin4, Nefl, Neu3, Neurl1a, Neurod1, Nfam1, Nol4, Ogdhl,
Olfm3, Opalin, Pclo, Pcsk1, Pik3r5, Plcb4, Pld3, Plppr1, Pmp2, Pnma2, Ppp2r2c, Prkcg, Ptprc, Ptprn, Ptprn2, Rab3c, Rasgrf1, Rgs7, Riiad1, Rimbp2, Rims2, Rnf128, Rph3a, Rtn1, Rundc3a,
S100b, Scg2, Scg3, Scg5, Sds, Septin3, Sez6, Sez6l, Sez6l2, Sh3gl2, Shank2, Slc12a5, Slc29a4, Slc35f3, Slc4a10, Slc4a8, Slc6a15, Slc7a14, Snap25, Snap91, Sncb, Sowaha, Spn, Spock3, Sptbn4,
Srrm4, Sstr3, St8sia3, Stmn2, Stxbp5l, Sult4a1, Syn1, Syne3, Syp, Syt1, Syt13, Syt16, Syt4, Syt5, Syt6, Syt7, Tagln3, Tfec, Tiam1, Tmem130, Tmem132d, Tmem151b, Tmem179, Tmem52b, Tmem63c,
Tnfsf8, Tnr, Tph1, Uchl1, Unc13a, Unc5d, Unc80, Was, Wdfy4, Xkr7, Zc3h12d, Zfp804a, Zp2

Transcription factor: St18 (suppression of tumorigenicity 18)
